Set: DAG and IP3 signaling
Species: Homo sapiens
Database: Harmonizome dataset Reactome Pathways 2014
Link: http://www.reactome.org/PathwayBrowser/#/R-HSA-1489509
Set type: pathway

Genes (31):
ADCY9, PRKAR1B, PRKCD, ADCY4, PRKCA, ADCY5, CAMK4, ADCY2, PRKAR2A, PDE1A, CALM1, PRKCG, PRKAR2B, ITPR2, PRKACG, PRKACA, ITPR3, ADCY7, ADCY1, PDE1C, CREB1, ADCY3, PRKACB, ITPR1, GRK2,
ADCY6, PDE1B, PRKAR1A, ADCY8, PRKCE, PLCG1
